Junin mammarenavirus nucleocapsid protein (gene: N)
Homo sapiens, Enrichr library Virus-Host PPI P-HIPSTer 2020

Set type: human proteins that interact, or are predicted to interact, with a virus or viral protein
Resource: http://phipster.org/

Genes (17):
CTNNB1 SFN SRC RB1 STAT1 RBL1 ATM RBL2 YWHAE STAT3 YWHAQ YWHAZ BRCA1 YWHAB YWHAG YWHAH GRB2
